Organism: Homo sapiens
Source: Harmonizome dataset WikiPathways Pathways 2024
Set type: pathway
Association: protein-pathway associations from curated pathways
Measurement: association by literature curation

Genes (49):
ATF2, CHUK, EIF4E, ELK1, FOS, IKBKB, IL1A, IL1R1, IL1RAP, IRAK1, IRAK2, IRAK4, IRF7, MAP2K1, MAP2K2, MAP2K3, MAP2K4, MAP2K6, MAP2K7, MAP3K1, MAP3K14, MAP3K3, MAP3K7, MAP3K8, MAPK1,
MAPK10, MAPK11, MAPK14, MAPK3, MAPK8, MAPK9, MAPKAPK2, MBP, MKNK1, MKNK2, MYC, MYD88, NFKB1, NFKBIA, NFKBIB, RELA, RPS6KA5, SAFB, TAB1, TAB2, TAB3, TANK, TOLLIP, TRAF6

Gene set: Interleukin 1 IL 1 structural pathway
Link: https://www.wikipathways.org/pathways/WP2637.html
